# osseus labyrinth vestibule

Organism: Mus musculus
Source: Alliance of Genome Resources curated wild-type expression
Aspect: anatomical structure

Genes expressed here (1):
- Sox10 (SRY (sex determining region Y)-box 10): (TS27, knock-in reporter) PMID:23684581

Identifier: EMAPA:36956
Parent terms: part of bony labyrinth
